Organism: Homo sapiens
Source: KEA3, ARCHS4.coexp library
Content: genes co-expressed with the kinase across public RNA-seq samples

Co-expressed genes (300):
ABCC1, ACAP2, ACIN1, ACTR2, ACTR3, ADAR, AHNAK, AKT1, ANKHD1-EIF4EBP3, ANKRD52, ANP32A, AP2B1, APH1A, APLP2, ARAP1, ARCN1, ARF3, ARHGAP30, ARHGAP35, ARHGEF2, ASXL2, ATP11B, ATP13A3, ATXN1L, ATXN2L,
ATXN7L3, B4GALT5, BAG6, BAZ2A, BCL9L, BLTP2, CAB39, CALR, CANT1, CANX, CAPNS1, CAPRIN1, CBL, CCAR2, CDKN1B, CERS2, CHD3, CHMP4B, CHST11, CHST15, CLTC, CMTR1, CNOT1, CPSF7, CPT1A,
CSDE1, CSF2RB, CSK, CTDNEP1, CTSS, DCAF15, DIAPH1, DLST, DNAJC13, DNM2, DOCK2, DOCK8, DVL3, EEF2, EHBP1L1, EIF4B, EIF4G1, EIF4H, ELF4, ELK4, EP300, ERAP1, ERBIN, ERGIC1, ESYT1,
ESYT2, ETS1, EVI2B, FAM120A, FAM168B, FBRS, FLII, FMNL1, FUS, GANAB, GATA3, GATAD2A, GCN1, GLYR1, GMIP, GNA13, GNAI2, GNB1, GNB2, GNS, GPR107, GRINA, GRK2, GRK6, GSE1,
GSK3B, GSPT1, GTF2I, HCFC1, HDGF, HIPK1, HIRA, HNRNPA3, HNRNPK, HNRNPL, HNRNPU, HNRNPUL1, HNRNPUL2, HNRNPUL2-BSCL2, HUWE1, HYOU1, IGF2R, IKZF1, IL17RA, INCENP, INPPL1, IPO7, IQGAP1, ISY1-RAB43, JADE2,
KDM1B, KDM2A, KDM3B, KDM5C, KHNYN, KHSRP, KLF13, KMT2D, KPNB1, LAMP1, LARP1, LASP1, LCP1, LDB1, LMNB1, LRRC59, LSM14B, LYN, MAML1, MAP3K3, MAPK14, MAPKAPK2, MARK2, MBD2, MBNL1,
MCL1, MDFIC, MED12, MED13, MED13L, MEGF9, MNDA, MOGS, MPEG1, MSN, MTA2, MTPN, MYH9, MYO9B, NACC1, NADK, NBEAL2, NCF2, NIBAN1, NIN, NOP9, NOTCH2, NRAS, NUFIP2, NUP210,
OGFRL1, OSBPL8, PABPC1, PACS1, PANK3, PATL1, PBX2, PCBP1, PCBP2, PCNX3, PCYT1A, PDS5A, PHF2, PICALM, PIEZO1, PKN1, POM121, PPP1R18, PPP1R9B, PPP3R1, PPP6R1, PPTC7, PREX1, PRKACA, PRKCSH,
PRLR, PRPF8, PRRC2A, PRRC2B, PTBP3, PTPN11, PTPRC, PTPRJ, PURB, PXN, RAB1B, RAB35, RAB5B, RAB5C, RAD23B, RAPGEF1, RARA, RASSF2, RASSF3, RAVER1, RCOR1, RNF169, RXRA, SBNO2, SEC14L1,
SEC16A, SEC24C, SEC61A1, SEPTIN9, SETD1B, SF1, SF3A1, SF3B2, SH3BP1, SH3BP5L, SLC12A6, SLC6A6, SMAP2, SMARCD2, SMCHD1, SMCR8, SMG7, SP1, SRRM2, SSH2, STAT5B, STAT6, STK10, STRN, SUN2,
SUPT6H, SZRD1, TAF15, TAP2, TATDN2, TCF20, TET3, TGFB1, TGOLN2, TLN1, TLR4, TLR8, TMEM123, TMEM131, TMEM164, TOP1, TPT1, TRIM25, TRIP12, TRRAP, TXNIP, U2AF2, UBA1, UBE2Z, UBN1,
UBP1, UBQLN1, UBTF, UHMK1, UPF1, USP32, USP7, VASP, WDR1, WDR26, WDR82, WDTC1, WIPF1, WNK1, WWC3, XPO6, XPOT, YBX1, ZBTB7B, ZDHHC20, ZDHHC5, ZDHHC7, ZFP91, ZNF217, ZNF664

Kinase: PAK2 (p21 (RAC1) activated kinase 2)
